Myocarditis
Homo sapiens, DisGeNET, curated associations

UMLS: C0027059
Class: Disease or Syndrome

Associated genes (6):
- IL6 (interleukin 6): score 0.37; CTD; 1 papers
- CRP (C-reactive protein): score 0.35; CTD; 1 papers
- TNF (tumor necrosis factor): score 0.35; CTD; 2 papers
- SLC22A3 (solute carrier family 22 member 3): score 0.30; CTD; 1 papers
- SLC22A4 (solute carrier family 22 member 4): score 0.30; CTD; 1 papers
- SLC22A5 (solute carrier family 22 member 5): score 0.30; CTD; 1 papers
